Gene set: alzheimer disease;
Species: Homo sapiens
Database: Harmonizome dataset GAD Gene-Disease Associations
Description: A tauopathy that results in progressive memory loss, impaired thinking, disorientation, and changes in personality and mood starting and leads in advanced cases to a profound decline in cognitive and physical functioning and is marked histologically by the degeneration of brain neurons especially in the cerebral cortex and by the presence of neurofibrillary tangles and plaques containing beta-amyloid. It is characterized by memory lapses, confusion, emotional instability and progressive loss of mental ability. (Human Disease Ontology, DOID_10652)
Set type: disease
Association: gene-disease associations curated from genetic association studies
Measurement: genetic association by data aggregation from genome-wide association and other genetic association studies

Genes (3):
APOE, COMT, STH
